Organism: Rattus norvegicus
Source: Alliance of Genome Resources disease annotations
Evidence codes: IEA electronic annotation

Associated genes (2):
- Magmas-ps1 (mitochondria-associated protein involved in granulocyte-macrophage colony-stimulating factor signal transduction, pseudogene 1): implicated via orthology, IEA based on PAM16 (Hsa)
- Pam16 (presequence translocase associated motor 16): implicated via orthology, IEA based on PAM16 (Hsa)

Disease: spondylometaphyseal dysplasia Megarbane-Dagher-Melike type
A spondylometaphyseal dysplasia that has material basis in homozygous or compound heterozygous mutation in the PAM16 gene on chromosome 16p13.3.
Identifier: DOID:0112304
Synonyms: Chondrodysplasia, Megarbane-Dagher-Melki Type; Megarbane-Dagher-Melike type chondrodysplasia; Megarbane-Dagher-Melki type of spondylometaphyseal dysplasia; PAM16-RELATED CONDITION; SMDMDM; spondylometaphyseal dysplasia, Megarbane-Dagher-Melki type
Parent terms: is a autosomal recessive disease; is a spondylometaphyseal dysplasia; is a Facies; is a Multiple Abnormalities; is a Dwarfism; is a Developmental Disabilities
